# negative regulation of gene expression

Organism: Rattus norvegicus
Source: Gene Ontology annotations
Aspect: biological process
Further genes annotated only to more specific terms: 1017
Evidence codes: IBA biological aspect of ancestor; IDA direct assay; IEA electronic annotation; IGI genetic interaction; IMP mutant phenotype; ISO sequence orthology; ISS sequence or structural similarity

Any process that decreases the frequency, rate or extent of gene expression. Gene expression is the process in which a gene's coding sequence is converted into a mature gene product (protein or RNA).

Genes annotated directly (98):
- Mir20a (microRNA 20a): involved in, IDA (has input Nppa; occurs in ventricular cardiac muscle cell; occurs in heart left ventricle; occurs in neonate stage) PMID:22182733; IDA (has input Actn1; part of negative regulation of sarcomere organization; occurs in neonate stage) PMID:24236097; ISO
- Brip1 (BRCA1 interacting DNA helicase 1): involved in, IDA PMID:12511571
- Nr1h2 (nuclear receptor subfamily 1, group H, member 2): involved in, IDA PMID:7971966
- Hnrnpk (heterogeneous nuclear ribonucleoprotein K): involved in, IMP PMID:9553145; IEA
- Mir30e (microRNA 30e): involved in, IMP PMID:27633839
- Mir29b2 (microRNA 29b-2): acts upstream of, ISO | acts upstream of or within, ISO | involved in, ISO
- Creb1 (cAMP responsive element binding protein 1): involved in, IMP PMID:21816899
- Srsf6 (serine and arginine rich splicing factor 6): involved in, IMP PMID:23737756
- Mir144 (microRNA 144): acts upstream of or within, IDA (has input Fpr2; occurs in brain) PMID:30511586; IDA (occurs in neuron; has input Fpr2) PMID:30511586; ISO
- Max (MYC associated transcriptional regulator X): involved in, IDA PMID:7791753
- Mir18a (microRNA 18a): acts upstream of or within, ISO | involved in, IDA (has input Col1a1; occurs in cardiac muscle cell; occurs in neonate stage) PMID:21501375; IDA (has input Col3a1; occurs in cardiac muscle cell; occurs in neonate stage) PMID:21501375
- Ucn (urocortin): involved in, IDA PMID:14563694; IDA PMID:21540451
- Setdb1 (SET domain bifurcated histone lysine methyltransferase 1): involved in, IBA; ISO
- Akirin2 (akirin 2): involved in, IMP PMID:18460465
- Pla2g3 (phospholipase A2, group III): acts upstream of or within, IDA PMID:26637123; ISO | involved in, IEA
- Ccdc3 (coiled-coil domain containing 3): acts upstream of or within, ISO | involved in, IBA
- Olfm1 (olfactomedin 1): involved in, ISS
- Foxl2 (forkhead box L2): involved in, IMP PMID:23567549
- Map2k1 (mitogen activated protein kinase kinase 1): involved in, IGI with Map2k2 (has input RNAcentral:URS0000698C8E_10116; occurs in smooth muscle cell of the pulmonary artery; part of cellular response to platelet-derived growth factor stimulus) PMID:28947594; IEA
- Insr (insulin receptor): involved in, IMP PMID:17585961
- Mir15b (microRNA 15b): involved in, IDA (has input Angpt2; occurs in endothelial cell of umbilical vein; occurs in endothelial cell of umbilical vein; has input UniProtKB:G8JLS5) PMID:22613985
- Eif4a3 (eukaryotic translation initiation factor 4A3): involved in, IMP PMID:17632064
- Fmr1 (fragile X messenger ribonucleoprotein 1): involved in, IMP PMID:24338128; ISS; IEA; ISO
- Pik3ca (phosphatidylinositol-4,5-bisphosphate 3-kinase, catalytic subunit alpha): involved in, IGI with Pik3cd (has input RNAcentral:URS0000698C8E_10116; occurs in smooth muscle cell of the pulmonary artery; part of cellular response to platelet-derived growth factor stimulus) PMID:28947594
- Gper1 (G protein-coupled estrogen receptor 1): involved in, IDA PMID:23907461; ISO
- Myc (MYC proto-oncogene, bHLH transcription factor): involved in, IMP PMID:23349663
- Src (SRC proto-oncogene, non-receptor tyrosine kinase): involved in, IMP PMID:16530387
- Mecp2 (methyl CpG binding protein 2): involved in, IMP PMID:19217433; IEA; ISO
- Crhr2 (corticotropin releasing hormone receptor 2): involved in, IMP PMID:19193717
- Musk (muscle associated receptor tyrosine kinase): involved in, IDA PMID:15604144
- Mbd1 (methyl-CpG binding domain protein 1): involved in, IDA PMID:16881068
- Hsf1 (heat shock transcription factor 1): involved in, IMP PMID:24786827
- Mir17 (microRNA 17): acts upstream of, ISO | involved in, IMP (occurs in blood vessel; has input Cdkn1a; part of cellular response to stress; occurs in lung) PMID:22161164; ISO
- Ezh2 (enhancer of zeste 2 polycomb repressive complex 2 subunit): involved in, IMP PMID:22821416
- Bmp2 (bone morphogenetic protein 2): acts upstream of, ISO | acts upstream of or within, ISO | involved in, ISO
- Mir106a (microRNA 106a): acts upstream of, ISO | involved in, IMP (occurs in blood vessel; has input Cdkn1a; part of cellular response to stress; occurs in lung) PMID:22161164; ISO
- Serpine1 (serpin family E member 1): involved in, IMP PMID:22659625; IEA
- Mir140 (microRNA 140): acts upstream of, ISO | acts upstream of or within, ISO | involved in, ISO
- Mir29b-3 (microRNA mir-29b-3): acts upstream of, ISO | acts upstream of or within, ISO | involved in, ISO
- Mdm2 (MDM2 proto-oncogene): involved in, IMP PMID:28100501
- Hdac8 (histone deacetylase 8): involved in, IMP PMID:28559304
- Sox11 (SRY-box transcription factor 11): involved in, ISS; IEA; ISO
- Parp9 (poly (ADP-ribose) polymerase family, member 9): involved in, IBA; IEA; ISO
- Edn1 (endothelin 1): involved in, IDA (has input Pparg; occurs in smooth muscle cell of the pulmonary artery) PMID:28484848; IEA; ISO
- Cited2 (Cbp/p300 interacting transactivator with ED-rich tail 2): involved in, IMP (has input UniProtKB:G8JLS5; occurs in ventricular cardiac muscle cell) PMID:26240138; ISS; ISO
- Anapc2 (anaphase promoting complex subunit 2): involved in, IMP PMID:17419996
- Hey1 (hes-related family bHLH transcription factor with YRPW motif 1): acts upstream of or within, ISO | involved in, IEA; ISO
- Pick1 (protein interacting with PRKCA 1): involved in, IMP (has input Gpr37) PMID:24749734
- Mir1a-1 (microRNA 1a-1): acts upstream of or within, ISO | involved in, IDA (has input UniProtKB:F1LQW8; occurs in cardiac muscle cell; has input UniProtKB:M0R3K1; occurs in cardiac muscle cell) PMID:17234972; IDA (has input Gata4; occurs in regular ventricular cardiac myocyte) PMID:19188439
- Adipor2 (adiponectin receptor 2): involved in, IMP PMID:29237572
- Aif1 (allograft inflammatory factor 1): involved in, IMP PMID:16157606
- Ucn2 (urocortin 2): involved in, IMP PMID:19193717
- Mir126b (microRNA 126b): involved in, IDA PMID:33416109
- Hey2 (hes-related family bHLH transcription factor with YRPW motif 2): acts upstream of or within, ISO | involved in, IEA; ISO
- Noct (nocturnin): involved in, ISS; IEA; ISO
- Mir1 (microRNA 1): acts upstream of or within, ISO | involved in, IDA (has input Casp3) PMID:28260051
- Rest (RE1-silencing transcription factor): involved in, IMP PMID:25108103; ISO
- Phb1 (prohibitin 1): involved in, IMP PMID:17043753
- Mir19b2 (microRNA 19b-2): involved in, IDA (has input Col1a1; occurs in cardiac muscle cell; occurs in neonate stage) PMID:21501375; IDA (has input Col3a1; occurs in cardiac muscle cell; occurs in neonate stage) PMID:21501375; ISO
- Mir101a (microRNA 101a): acts upstream of, ISO | acts upstream of or within, ISO | involved in, IDA (part of cellular response to hypoxia; occurs in fibroblast of cardiac tissue; has input Bax; part of cellular response to hypoxia; occurs in fibroblast of cardiac tissue) PMID:26055514
- Pparg (peroxisome proliferator-activated receptor gamma): acts upstream of, IGI with UniProtKB:P31240 (occurs in smooth muscle cell of the pulmonary artery; has input Cdk4; part of cellular response to platelet-derived growth factor stimulus; part of negative regulation of smooth muscle cell proliferation) PMID:28867608 | acts upstream of or within, ISO | involved in, IGI with UniProtKB:P31240 (occurs in smooth muscle cell of the pulmonary artery; has input Hdac1; part of cellular response to platelet-derived growth factor stimulus; causally upstream of negative regulation of smooth muscle cell proliferation) PMID:28867608; IEA; ISO
- Mir370 (microRNA 370): acts upstream of or within, ISO | involved in, IEA
- Bak1 (BCL2-antagonist/killer 1): involved in, IMP PMID:18349538
- Mir21 (microRNA 21): acts upstream of, ISO | acts upstream of or within, ISO | involved in, IDA (has input Pdlim5; occurs in cardiac muscle cell) PMID:24743145; ISO
- Rad21 (RAD21 cohesin complex component): involved in, IMP PMID:36538854
- Heyl (hes-related family bHLH transcription factor with YRPW motif-like): acts upstream of or within, ISO | involved in, IEA
- Crh (corticotropin releasing hormone): involved in, IMP PMID:20663987
- Ctnnb1 (catenin beta 1): involved in, IMP (has input Isl1; part of cellular response to transforming growth factor beta stimulus; part of epithelial to mesenchymal transition) PMID:23270756; ISO
- Hes1 (hes family bHLH transcription factor 1): involved in, IMP PMID:19670267
- Mir222 (microRNA 222): involved in, IMP PMID:31691506
- Tnfrsf1a (TNF receptor superfamily member 1A): involved in, IDA PMID:20501675
- Mir182 (microRNA 182): involved in, IMP (has input Pdgfrb; part of cellular response to platelet-derived growth factor stimulus) PMID:28259995
- Mir497 (microRNA 497): involved in, IDA (has input Eln) PMID:21305018
- Serpinf1 (serpin family F member 1): involved in, IMP PMID:21922517
- Mir29b1 (microRNA 29b-1): acts upstream of, ISO | acts upstream of or within, ISO | involved in, ISO
- Mir19b1 (microRNA 19b-1): involved in, IDA (has input Col1a1; occurs in cardiac muscle cell; occurs in neonate stage) PMID:21501375; IDA (has input Col3a1; occurs in cardiac muscle cell; occurs in neonate stage) PMID:21501375; ISO
- Wdr35 (WD repeat domain 35): involved in, IDA PMID:18671723; IMP PMID:23289926
- Map3k7 (mitogen activated protein kinase kinase kinase 7): involved in, IMP PMID:26002466
- Tnf (tumor necrosis factor): acts upstream of, ISO | acts upstream of or within, ISO | involved in, IEA; ISO
- Cdk1 (cyclin-dependent kinase 1): acts upstream of or within, IMP (occurs in cardiac muscle cell; has input Elavl1) PMID:28350193
- Ccnb1 (cyclin B1): involved in, IMP PMID:15291744
- Id2 (inhibitor of DNA binding 2): involved in, IMP PMID:11706002; ISS; ISO
- Mir27a (microRNA 27a): acts upstream of, ISO | acts upstream of or within, IDA (has input Grem1; occurs in mesenchymal stem cell of the bone marrow) PMID:27910957 | involved in, ISO
- Il1b (interleukin 1 beta): involved in, IDA PMID:23168994
- Ncor1 (nuclear receptor co-repressor 1): involved in, IMP PMID:19608741
- Nme1 (NME/NM23 nucleoside diphosphate kinase 1): involved in, IDA PMID:12010125
- Adnp (activity-dependent neuroprotector homeobox): involved in, IDA PMID:15314252
- Mir320a (microRNA 320a): acts upstream of or within, ISO | involved in, IEA
- Parp14 (poly (ADP-ribose) polymerase family, member 14): involved in, IBA; IEA; ISO
- Abcc2 (ATP binding cassette subfamily C member 2): involved in, IMP (has input UniProtKB:G3V9C8; occurs in capillary endothelial cell; occurs in brain endothelium; occurs in dentate gyrus of hippocampal formation; has input UniProtKB:G3V9C8) PMID:17437408
- Map2k2 (mitogen activated protein kinase kinase 2): involved in, IGI with Map2k1 (has input RNAcentral:URS0000698C8E_10116; occurs in smooth muscle cell of the pulmonary artery; part of cellular response to platelet-derived growth factor stimulus) PMID:28947594; IEA
- Tgfb1 (transforming growth factor, beta 1): acts upstream of, ISO | acts upstream of or within, ISO | involved in, ISS; IEA; ISO
- Prdm4 (PR/SET domain 4): involved in, IMP (has input UniProtKB:F1LMI1) PMID:23048031
- Keap1 (Kelch-like ECH-associated protein 1): involved in, IDA PMID:20026152
- Pum2 (pumilio RNA-binding family member 2): involved in, IMP PMID:31606248
- Hnrnpd (heterogeneous nuclear ribonucleoprotein D): involved in, IMP PMID:16683234
- Hspa4 (heat shock protein family A (Hsp70) member 4): involved in, IMP PMID:17473852
- Tgif1 (TGFB-induced factor homeobox 1): involved in, IMP PMID:18441095

Genes annotated directly: involved in, IEA (22):
- Apln (apelin)
- Prkca (protein kinase C, alpha)
- Fxr1 (FMR1 autosomal homolog 1)
- Zc3h12c (zinc finger CCCH type containing 12C)
- Hoxa11-as (HOXA11 antisense RNA)
- N4bp1 (Nedd4 binding protein 1)
- Zfp36l2 (zinc finger protein 36, C3H type-like 2)
- Pml (PML nuclear body scaffold)
- Tfap4 (transcription factor AP-4)
- Fxr2 (FMR1 autosomal homolog 2)
- Zfp712 (zinc finger protein 712)
- Khnyn (KH and NYN domain containing)
- Zc3h12d (zinc finger CCCH type containing 12D)
- Hbs1l (HBS1-like translational GTPase)
- Mir702 (microRNA 702)
- Zfp36l1 (zinc finger protein 36, C3H type-like 1)
- Rida (reactive intermediate imine deaminase A)
- LOC134478825 (zinc finger protein 60)
- Zc3h12b (zinc finger CCCH-type containing 12B)
- Znf780b (zinc finger protein 780B)
- Zfp59 (zinc finger protein 59)
- Nynrin (NYN domain and retroviral integrase containing)

Genes annotated directly: acts upstream of or within, ISO (109):
Mir133a1 Chmp1a Mkks Gata3 Axin1 Kpna7 Acvr1b Aff2 Mir34b Mir675 Adam10 Kdm2a Eif2ak3 Mir181b1 Hdac5 Prdm1 Mael Mir218-1 Mir217 Mir186 Bbs2 Tcl1a Zmpste24 Mir196a1 Nog
Myt1 Tp53 Mirlet7c-2 Cdkn1a Slit2 Foxp3 Fgfr3 Fgfr1 Mir3582 Rnaseh2b Bbs4 Ros1 Mir181b2 Celf1 Mir296 Sry3b2 Mir154 Ggnbp2 Mir135a2 Zbtb7b Mir874 Mir196a2 Mir9-2 Ccn2 Mir19a
Cryaa Slit3 Slc2a10 Rb1 Bmpr1a Mir330 Iqgap3 Mir23a Mir34c Mir128-2 Mir449c Sox9 Rara Sry Pmp22 Mir24-2 Mir24-1 Pias3 Mir137 Mir208b Tmf1 Cryab Met Mir204 Id1
Rbl1 Rbl2 Wnt8b Mir196b-2 Ndn Slc24a3 Mir489 Npm1 Mir219-2 Bcl11a Dysf Mir9-1 Id3 L3mbtl2 Mirlet7a1 Mir301a Tcf4 Mir34a Mir196b Mir9-3 Gja1 Mir1b Smad2 Mir219a1 Mir128-1
Kantr Mir134 Mir218-2 Inppl1 Tiparp Slc35c2 Mirlet7a-2 Epm2a Fgfr4

Genes annotated directly: involved in, IEA; ISO (52):
Anxa7, App, Atoh8, Atp2b4, Chd4, Cldn19, Cldn3, Cldn5, Crkl, Ddrgk1, Emilin1, Erp29, Fbxw7, Fermt1, Fgf19, Foxp1, Fyn, Gata2, Gata4, Hand2, Klf4, Mir541, Morc1, Notch1, Nr0b2,
Oprd1, Ovol2, Pink1, Plag1, Prkaa1, Prkn, Psen1, Ptbp1, Pth, Rbms3, Rcor1, Rel, Samd7, Sfmbt2, Sfrp2, Smcr8, Snx12, Spi1, Stat3, Stc2, Stox1, Tardbp, Tbk1, Trim6, Vps35,
Zc3h12a, Zfp503

Genes annotated directly: involved in, ISO (101):
Ace, Acvrl1, Agt, Akt1, Apoe, Aurka, C1qtnf3, Ccr1, Cd28, Cd36, Cd36l1, Cd3e, Cilp, Cnot7, Cpne1, Creb3l1, Ctcf, Dgkq, Dip2a, Dll4, Dnmt1, Eng, Esr1, Flot2, Foxo1,
Gata5, Havcr2, Hdac1, Hif1a, Hinfp, Hras, Ifng, Igf1, Itgb8, Kdm4a, Kdr, Ldlr, Lgals5, Lgmn, LOC134486712, Lrp1, Lrp3, Mapt, Mif, Mir125a, Mir132, Mir146a, Mir181a-1, Mir181a2, Mir185,
Mir199a2, Mir200b, Mir33, Mir382, Mir411, Mir451a, Mir708, Mir92a1, Mir92a2, Mirlet7i, Msr1, Myadm, Mycn, Nfkb1, Nkx3-1, Nos2, Notch2, Nrxn1, Ocln, Park7, Parp10, Pawr, Pc, Pdcd10, Pgr,
Pou3f2, Pou4f1, Pou5f1, Ppp3ca, Prkaa2, Ptpn22, Ptrh2, Rack1, Robo1, Rock2, Sh3gl2, Shh, Sirt1, Taf1, Tgfb2, Tgfbr3, Tle5, Tp53inp1, Ttbk1, Vegfb, Yap1, Yy1, Zbtb20, Zfp148, Zfp281,
Zfp410

Genes annotated directly: involved in, ISS; ISO (9):
Hmgb2l1, Picalm, Hmgb2, Hmgb2l2, Pdgfb, Mef2c, Cd34, Ccl3, Daxx

Genes annotated directly: acts upstream of, ISO | involved in, ISO (4):
- Mir212 (microRNA 212)
- Dicer1 (dicer 1 ribonuclease III)
- Mir214 (microRNA 214)
- Mir27b (microRNA 27b)

Genes annotated directly: involved in, IBA (6):
- Ddx3 (DEAD-box helicase 3)
- Ddx3x (DEAD-box helicase 3, X-linked)
- Ddx3y (DEAD box helicase 3, Y-linked)
- LOC120093070 (PHD finger protein 11-like)
- LOC120093163 (PHD finger protein 11-like)
- Setdb2 (SET domain bifurcated histone lysine methyltransferase 2)

Genes annotated directly: acts upstream of, ISO (18):
- Slc7a5 (solute carrier family 7 member 5)
- Mir206 (microRNA 206)
- Nts (neurotensin)
- Gsk3b (glycogen synthase kinase 3 beta)
- Mir99b (microRNA 99b)
- Prkar1a (protein kinase cAMP-dependent type I regulatory subunit alpha)
- Ins2 (insulin 2)
- Mir100 (microRNA 100)
- Aplnr (apelin receptor)
- Cnpy2 (canopy FGF signaling regulator 2)
- Mir135b (microRNA 135b)
- Smad3 (SMAD family member 3)
- Mir125b1 (microRNA 125b-1)
- Mark1 (microtubule affinity regulating kinase 1)
- Mir98 (microRNA 98)
- Smad5 (SMAD family member 5)
- Mir125b2 (microRNA 125b-2)
- Msx1 (msh homeobox 1)

Genes annotated directly: acts upstream of or within, ISO | involved in, ISO (11):
- Vhl (von Hippel-Lindau tumor suppressor)
- Wnt4 (Wnt family member 4)
- Mir30c1 (microRNA 30c-1)
- Bmp4 (bone morphogenetic protein 4)
- Sfrp1 (secreted frizzled-related protein 1)
- Mir30c2 (microRNA 30c-2)
- Mir29a (microRNA 29a)
- Mir494 (microRNA 494)
- Mir449a (microRNA 449a)
- Vegfa (vascular endothelial growth factor A)
- Mir155 (microRNA 155)

Genes annotated directly: acts upstream of, ISO | acts upstream of or within, ISO (6):
- Mir205 (microRNA 205)
- Mir101-2 (microRNA 101-2)
- Ppp2cb (protein phosphatase 2 catalytic subunit beta)
- Mir106b (microRNA 106b)
- Mir93 (microRNA 93)
- Mir183 (microRNA 183)

Identifier: GO:0010629
Parent terms: is a regulation of gene expression; is a negative regulation of macromolecule biosynthetic process
Regulates: negatively regulates gene expression
Child terms with annotated genes: negative regulation of cytokine production (393); negative regulation of production of molecular mediator of immune response (37); mRNA catabolic process (132); transposable element silencing (40); post-transcriptional gene silencing (397); negative regulation of translation (233); regulatory ncRNA-mediated gene silencing (447); negative regulation of RNA splicing (32); negative regulation of gene expression, epigenetic (191); mRNA destabilization (171); negative regulation of protein maturation (24); negative regulation of miRNA processing (11); negative regulation of rRNA processing (1); negative regulation of tRNA processing (1)
